Organism: Mus musculus
Source: Alliance of Genome Resources curated wild-type expression
Aspect: anatomical structure

Genes expressed here (8):
- Tgfb1i1 (transforming growth factor beta 1 induced transcript 1): (TS23, RNA in situ) PMID:21386911
- Emilin1 (elastin microfibril interfacer 1): (TS23, RNA in situ) PMID:21386911
- Csrp1 (cysteine and glycine-rich protein 1): (TS23, RNA in situ) PMID:21386911
- Myl9 (myosin, light polypeptide 9, regulatory): (TS23, RNA in situ) PMID:21386911
- Lgals1 (lectin, galactose binding, soluble 1): (TS23, RNA in situ) PMID:21386911
- Lix1l (Lix1-like): (TS23, RNA in situ) PMID:21386911
- Pdgfrb (platelet derived growth factor receptor, beta polypeptide): (TS28, RNA in situ) PMID:35037469
- Tpm2 (tropomyosin 2, beta): (TS23, RNA in situ) PMID:21386911

Further genes annotated to more specific terms (35):
- Acta2 (actin alpha 2, smooth muscle, aorta)
- Myct1 (myc target 1)
- Fhl2 (four and a half LIM domains 2)
- Sdk2 (sidekick cell adhesion molecule 2)
- Ano1 (anoctamin 1, calcium activated chloride channel)
- Rgs5 (regulator of G-protein signaling 5)
- Ptger4 (prostaglandin E receptor 4 (subtype EP4))
- Des (desmin)
- Col5a2 (collagen, type V, alpha 2)
- Sema5a (sema domain, seven thrombospondin repeats (type 1 and type 1-like), transmembrane domain (TM) and short cytoplasmic domain, (semaphorin) 5A)
- Sdk1 (sidekick cell adhesion molecule 1)
- Itgav (integrin alpha V)
- Akr1b7 (aldo-keto reductase family 1, member B7)
- Dkk2 (dickkopf WNT signaling pathway inhibitor 2)
- Slco2a1 (solute carrier organic anion transporter family, member 2a1)
- Agtr1a (angiotensin II receptor, type 1a)
- Fn1 (fibronectin 1)
- Igfbp5 (insulin-like growth factor binding protein 5)
- Ren1 (renin 1 structural)
- Id3 (inhibitor of DNA binding 3)
- Itga4 (integrin alpha 4)
- Ptger2 (prostaglandin E receptor 2 (subtype EP2))
- Heyl (hairy/enhancer-of-split related with YRPW motif-like)
- Dusp6 (dual specificity phosphatase 6)
- Hopx (HOP homeobox)
- Actc1 (actin, alpha, cardiac muscle 1)
- Lamc3 (laminin gamma 3)
- Cspg4 (chondroitin sulfate proteoglycan 4)
- Baz2a (bromodomain adjacent to zinc finger domain, 2A)
- Lmo7 (LIM domain only 7)
- Gja1 (gap junction protein, alpha 1)
- Sfrp2 (secreted frizzled-related protein 2)
- Ccn5 (cellular communication network factor 5)
- Slc12a2 (solute carrier family 12, member 2)
- Ptn (pleiotrophin)

Structure: mesangium
Identifier: EMAPA:36561
Parent terms: part of renal interstitium
Child terms with annotated genes: extraglomerular mesangium (6); glomerular mesangium (43)
